Organism: Homo sapiens
Source: ChEA3 tissue library, innate immunity
Content: genes co-expressed with the factor in samples of this tissue

Co-expressed genes (300):
TMEM74, DRD1, LL0XNC01-16G2.1, SCNN1B, PRR18, TFAP2D, VN1R48P, FBXL21P, PROS2P, CTD-2544L4.1, CLUHP5, MTND5P33, IQCJ, RP11-281B1.2, OR2AI1P, EXOGP1, PPP1R26P5, SPATA31A5, OR10H5, GFRA4, RP11-450H5.4, RP11-81B23.1, RP4-639J15.2, OR6C70, RP11-627K11.5,
CDY20P, OR5B17, CALML5, RP11-728L1.1, RP11-550A9.1, RP11-515C16.7, OR6M3P, OR4G3P, RP11-326A19.2, KRT18P36, SMCO4P1, FRG2GP, RP4-608O15.4, RP11-693I21.1, OR5D18, REXO1L8P, RP11-814M22.2, OR4F4, OR5F1, NEBL, PDCL3P1, RP11-435I3.1, TRGV11, ECM1P1, IGHV3-37,
MTCYBP20, OR5T3, OR11I1P, AC090283.3, RP11-453N3.1, RP11-273P3.1, FAM47B, OR5BN2P, TUBBP11, CFHR4, NEK4P3, RP11-684B20.1, SGO1P2, RP11-485B17.10, FMO11P, RPL32P14, CETN1, ACTL9, CCDC34P1, DEFB113, SPINT4, SERBP1P4, RP11-109F19.1, TRIM53CP, DEFB134,
RP11-373N24.2, CUL4AP1, USP17L1, TUBB8P2, SPATA19, TSPY23P, MTND4P28, RP11-1113C11.2, RP11-160C18.5, RBMY2GP, RP11-75A9.1, CDY15P, RP11-321E2.8, OR5P4P, RP11-710N8.3, OBP2B, MTND6P24, TRAPPC2P4, PRELID3BP7, RP11-702C7.1, RP11-278L15.3, CTD-2537L20.1, SERPINA15P, CTD-2022H16.1, OR7E91P,
OR6M2P, OR51D1, SCGB2A2, CU104787.1, RP11-736G13.2, PPP6R2P1, DRD3, SPANXN1, OR55B1P, RP11-60C6.6, OR5T2, OR5BE1P, PHF2P2, RP3-450M14.1, RP11-78E6.1, RP5-1059H15.1, RP11-758I14.2, RPS3AP17, RARRES2P9, RPSAP2, OR10G8, DEFB118, TSEN2P1, AC006548.26, RP11-66N5.2,
NPM1P2, RP11-572H4.1, AC087762.1, CTD-3051L14.13, SNRPGP17, RP11-138A23.1, SLC5A7, AC009238.8, TAAR3P, AC004004.2, OR2AJ1, TERF1P4, RPL23AP22, RP5-1014O16.1, TAB3P1, RP11-681L4.2, CCNL2P1, RP11-356I18.1, PANX3, KRTAP13-2, RP11-529A4.9, AC005351.1, AC010468.3, OR51N1P, CBX3P8,
RP11-537H15.4, RP11-285M22.2, MAGEC2, OR52B1P, RP11-597K23.1, CH17-60O17.6, RPS29P2, OR2J3, RP11-500G9.1, MUC22, DUX4L28, RP11-404G16.2, TCP11X2, CYP46A4P, SUMO2P2, HMGB3P12, REG1B, RAB9AP2, TAS2R39, RP11-72M10.2, TMEM248P1, OR4C13, PRPF19P1, OR52A4P, UGT2A2,
RP11-344G13.2, TSPY3, TBX22, RP11-486O13.5, MTCO3P16, RP11-456N14.6, ARF4P2, HMGN1P11, TUBBP9, OR52R1, RETNLB, ATP4A, WI2-2221J1.1, OR7C2, KNCN, TRIM42, AE000661.36, CCDC63, OR8U8, VDAC2P1, AC087499.7, SMIM21, ANGPTL5, OR5D2P, CTD-2319I12.3,
MAGEE2, RPL23AP86, IRX1P1, AFM, AFG3L2P1, AC010141.1, LLNLR-276E7.1, FRG2EP, GGTLC2, RP11-310K10.1, HMGB3P26, GPS2P2, AC026954.6, KRT17P4, KRT18P13, OR5M10, FAM120C, EIF4BP9, RP11-340I6.5, RP3-347M6.2, OR4G1P, OPTC, TUBA3C, RPS26P30, CTD-2522B17.8,
RPL31P49, RP11-360K13.2, RP11-323C15.1, RP11-58H15.3, RP11-1281K21.3, OFD1P12Y, OR6C3, OR4R3P, SNX18P2, SCGB1D4, RP11-953B20.2, RP11-158C21.3, AP002414.1, MTND2P22, WFIKKN1, DNAJA1P4, SPRR4, OR13C6P, AP001187.11, USP9YP31, LL22NC03-84E4.11, RP11-1281K21.9, ZNF859P, CASP3P1, STK33P1,
LCE3D, THAP12P8, KYNUP3, KIF18BP1, AC013442.1, RP11-787P24.4, RP11-726G23.8, SQSTM1P1, ACTR3BP2, IGHV1OR15-9, OR7E156P, CCND3P1, RP11-633G11.1, PGGT1BP2, RP11-146F11.4, USP17L24, USP17L25, USP17L26, RBM11P1, MTND2P21, RP11-618M23.1, RP11-562I5.2, RP11-25D10.2, RP11-411G7.2, HSFY2,
AE000660.4, AC010655.1, ANKDD1B, RP11-707M1.1, RP11-560L11.1, PHB1P4, ADAM7, ACTN3, RP11-582E3.5, PCDHGB9P, ABCA4, RP11-27G13.5, PSAT1P3, ZNF736P11Y, CYP2AC1P, RP5-945F2.1, UBE2Q2P4Y, UBE2Q2P5Y, RP11-500K19.2, RP11-140C5.3, RP11-559N14.6, OR4F8P, HNF4GP1, DPRXP5, CYP4F30P

Transcription factor: ATOH1 (atonal bHLH transcription factor 1)
